Organism: Homo sapiens
Source: Harmonizome dataset Reactome Pathways 2014
Set type: pathway

Genes (41):
- IGKV4-1 (immunoglobulin kappa variable 4-1)
- IGLV1-44 (immunoglobulin lambda variable 1-44)
- IGLC1 (immunoglobulin lambda constant 1)
- IGHV7-81 (immunoglobulin heavy variable 7-81 (non-functional))
- IGLV5-37 (immunoglobulin lambda variable 5-37)
- IGLC6 (immunoglobulin lambda constant 6)
- IGLV2-18 (immunoglobulin lambda variable 2-18)
- IGLV3-25 (immunoglobulin lambda variable 3-25)
- C1QC (complement C1q C chain)
- IGLV10-54 (immunoglobulin lambda variable 10-54)
- C1QB (complement C1q B chain)
- C1QA (complement C1q A chain)
- IGLV4-69 (immunoglobulin lambda variable 4-69)
- IGLC7 (immunoglobulin lambda constant 7)
- IGKC (immunoglobulin kappa constant)
- IGHG4 (immunoglobulin heavy constant gamma 4 (G4m marker))
- IGLV1-36 (immunoglobulin lambda variable 1-36)
- IGLV11-55 (immunoglobulin lambda variable 11-55 (non-functional))
- IGLV4-3 (immunoglobulin lambda variable 4-3)
- IGHG2 (immunoglobulin heavy constant gamma 2 (G2m marker))
- IGLV7-43 (immunoglobulin lambda variable 7-43)
- IGLV4-60 (immunoglobulin lambda variable 4-60)
- IGLC3 (immunoglobulin lambda constant 3 (Kern-Oz+ marker))
- IGLC2 (immunoglobulin lambda constant 2)
- IGLV2-11 (immunoglobulin lambda variable 2-11)
- IGLV1-40 (immunoglobulin lambda variable 1-40)
- IGLV3-12 (immunoglobulin lambda variable 3-12)
- IGKV1-5 (immunoglobulin kappa variable 1-5)
- CRP (C-reactive protein)
- IGHG1 (immunoglobulin heavy constant gamma 1 (G1m marker))
- IGLV2-23 (immunoglobulin lambda variable 2-23)
- IGLV3-27 (immunoglobulin lambda variable 3-27)
- IGHG3 (immunoglobulin heavy constant gamma 3 (G3m marker))
- IGLV5-45 (immunoglobulin lambda variable 5-45)
- IGLV3-16 (immunoglobulin lambda variable 3-16)
- IGLV3-22 (immunoglobulin lambda variable 3-22)
- C1S (complement C1s)
- IGLV2-33 (immunoglobulin lambda variable 2-33 (non-functional))
- C1R (complement C1r)
- IGLV7-46 (immunoglobulin lambda variable 7-46)
- IGLV8-61 (immunoglobulin lambda variable 8-61)

Gene set: Classical antibody-mediated complement activation
Link: http://www.reactome.org/PathwayBrowser/#/R-HSA-173623
